# POU2F2 (POU class 2 homeobox 2)

Organism: Homo sapiens
Source: ChEA3 tissue library, retina
Content: genes co-expressed with the factor in samples of this tissue

Co-expressed genes (300):
CACNG4, STMN2, GAP43, TUBA1A, EBF3, NKAIN1, LPAR2, ISLR2, SBK1, CRABP1, C14orf132, NCAN, NOVA2, TMEM121B, ELAVL3, RFPL4B, FXYD7, P2RX3, MAGED4B, PRRT2, SEPTIN3, NSG1, FAM131B, TMSB15A, ADAM11,
FNDC5, STMN4, TFAP2D, ISL1, FXYD6, NAGK, MLLT11, ATAT1, DNMT3B, SEZ6L, CHRNB3, CBLN2, GDAP1L1, OLFM1, ZCCHC12, GPR173, IRX2, EOMES, CRMP1, LRRC55, FGFBP3, RP11-182J1.14, CPNE9, MAGED4, SNCA,
REEP1, FKBP1B, HCN3, PBX2, FERD3L, SHISA7, DRP2, VANGL2, RP11-385J1.3, GNG2, TP53I11, NXF4, POU4F3, MAPT, POU4F1, DPYSL5, STMN1, HMGB3, CD24, TMEM35A, KLF7, CNIH2, DCX, ARHGAP33, TRO,
CELF5, SCUBE3, PIRT, TMSB15B, FBN3, POU6F2, DACH2, CCER2, INA, RBPMS2, NALF2, AGPAT4, MARCKSL1, XPR1, CDH20, RIMS3, WASF1, KCNQ2, SHISA6, MACROH2A2, NUDT11, LUC7L, CD200, TAC1, SMIM18,
TUBB, GDPD2, RP11-12L8.2, RTN1, TMEM178A, FSTL4, MEX3A, CTB-167G5.7, TEX14BP, VSTM2L, MATCAP1, RBPMS, HMGN2P15, CNR1, CALM2, DPYSL3, H2BW2, GABBR1, PABPN1, BARHL2, RBFOX2, NHLH2, NECAB2, CCL1, CPXM1,
MSTN, SLC7A3, FYN, HCRT, DYNC1I2, EFNB3, ZCCHC18, TMEM169, HMGCR, MTCYBP21, PSD2, ST8SIA2, PRPH, STX16-NPEPL1, LYSMD4, HMGCS1, ACTL6B, TEKT1, GARIN5B, CLEC18B, ZNF521, ZFTA, CATSPER4, NDUFA5P8, SYNGAP1,
CACNB3, SIT1, HNRNPA1, RUSC1, PARP6, EFNA3, ACAT2, RIT2, JPT1, SLC6A2, MTND6P21, RNF10P1, FAR2P2, MSL1, KCNE5, ALPK3, SIX3, MLN, KLHL14, PLCG1, SOX3, EPHB1, DNAAF9, FOXN4, ONECUT2,
MSANTD3-TMEFF1, CLEC4G, SMARCD1, EBF1, SYT7, ELAVL2, DNAJB5, ARK2C, ATL1, RBM4B, PI4KAP2, PKIA, HS3ST5, CIMIP1, MTMR4, IGLON5, PGM2L1, MAGEE2, KIAA0408, SMARCE1, MEIS3, CDK5RAP3, CENPV, NLGN3, CUX2,
YPEL1, PIP4K2B, GTF2IP4, PI4KAP1, FNBP1L, SHD, ZNF711, SVBP, UPF3A, KIF5C, CBX2, NASP, LRRN3, AC108448.2, RP11-96L14.8, JPH4, ASXL3, NCBP3, SLC18A2, RAB15, HRC, GAB2, CCNA1, CACNB1, RND2,
PLPPR3, JMJD7-PLA2G4B, KLHL1, CENPVL1, RP11-141O19.1, FAR2, RNF24, IGLV7-46, S1PR3, RAB2B, PJA1, GDI1, NHLH1, TOX2, ELAVL4, ZNF821, PTPN5, NAA40, TUBB2B, SLC7A10, RRP7BP, STX7, RPAIN, RP11-114M1.3, PPP1R14C,
PTPRO, SLIT1, ADAMTS18, GLI1, SEMA6A, GTF2IP1, CPSF7, ONECUT3, ZKSCAN2, BCL7A, PAK5, AC006115.6, WDR48, ZHX2, GPR161, ZC4H2, MPP3, NPR2, TLE6, PLEKHA6, SLC37A1, H3P6, CDK5R1, MPPED1, GDPD3,
HIC2, MEAF6, RALGDS, TMEM132D, ZSCAN9, LMBR1L, DDX39B, CTC-278L1.1, CPNE4, MAP6, VASH2, WSB1, DPF1, TSTD2, RP11-673C5.1, SERTM2, TMEM198B, ARMCX4, BRINP2, ZNF266, PHC1, GAL3ST4, ATOH7, TRIM45, CCDC184
